GO term: zinc ion import across plasma membrane
Species: Homo sapiens
Database: Gene Ontology annotations
Description: The directed movement of zinc(2+) ions from outside of a cell, across the plasma membrane and into the cytosol.
Identifier: GO:0071578
Synonyms: zinc II ion plasma membrane import; zinc II ion transmembrane import; zinc import; zinc ion import into cell; zinc uptake
Parent terms: is a zinc ion transmembrane transport; is a inorganic cation import across plasma membrane
Aspect: biological process
Evidence codes: IBA biological aspect of ancestor; IDA direct assay; IEA electronic annotation; IMP mutant phenotype; ISS sequence or structural similarity

Genes annotated directly (7):
- SLC30A5 (solute carrier family 30 member 5): involved in, IDA PMID:17355957
- SLC30A8 (solute carrier family 30 member 8): involved in, ISS; IEA
- SLC39A11 (solute carrier family 39 member 11): involved in, IBA; IEA
- SLC39A12 (solute carrier family 39 member 12): involved in, ISS; IBA
- SLC39A14 (solute carrier family 39 member 14): involved in, IDA PMID:15642354; IDA PMID:29621230; IBA
- SLC39A6 (solute carrier family 39 member 6): involved in, IDA PMID:15642354; IDA PMID:18272141; IDA PMID:21422171; IMP PMID:30552163; 2 more
- SLC39A8 (solute carrier family 39 member 8): involved in, IMP PMID:23403290; IMP PMID:29337306; IBA; IEA

Genes annotated directly: involved in, IBA (6):
- SLC39A1 (solute carrier family 39 member 1)
- SLC39A4 (solute carrier family 39 member 4)
- SLC39A2 (solute carrier family 39 member 2)
- SLC39A10 (solute carrier family 39 member 10)
- SLC39A3 (solute carrier family 39 member 3)
- SLC39A5 (solute carrier family 39 member 5)
